Set: TRIMIPRAMINE MALEATE
Species: Homo sapiens
Database: Harmonizome dataset DGIdb Drug Targets 2026
Link: https://dgidb.org/results?searchType=drug&searchTerms=TRIMIPRAMINE MALEATE
Set type: drug
Association: protein-drug associations by data aggregation and curation
Measurement: association by data aggregation

Genes (8):
ADRA1B ADRA1D ADRA1A SLC6A2 HTR2C HRH1 HTR2A DRD2
